Organism: Homo sapiens
Source: Gene Ontology annotations
Aspect: biological process
Evidence codes: IDA direct assay; IEA electronic annotation

Genes annotated directly (2):
- ZFYVE27 (zinc finger FYVE-type containing 27): involved in, IDA PMID:25855459; IDA PMID:32686675; IEA
- PDZD8 (PDZ domain containing 8): involved in, IDA PMID:32686675; IDA PMID:33912962; IDA PMID:40839735; IEA

Further genes annotated to more specific terms (7):
ATG14 ATP2A2 CALM1 SNAP29 STX17 VAMP8 VMP1

GO term: organelle localization by membrane tethering
The process by which an organelle membrane interacts with another membrane via molecular tethers that physically bridge the two membranes and attach them to each other.
Identifier: GO:0140056
Parent terms: is a membrane docking; is a organelle localization
Child terms with annotated genes: autophagosome membrane docking (7)
